Organism: Homo sapiens
Source: Harmonizome dataset HMDB Metabolites of Enzymes
Set type: metabolite
Association: protein-metabolite associations by manual literature curation
Measurement: association by literature curation

Genes (34):
- CEL (carboxyl ester lipase)
- APOE (apolipoprotein E)
- CPT2 (carnitine palmitoyltransferase 2)
- MOGAT1 (monoacylglycerol O-acyltransferase 1)
- PNPLA3 (patatin like domain 3, 1-acylglycerol-3-phosphate O-acyltransferase)
- LIPG (lipase G, endothelial type)
- APOA4 (apolipoprotein A4)
- MGLL (monoglyceride lipase)
- CPT1A (carnitine palmitoyltransferase 1A)
- PNLIP (pancreatic lipase)
- CETP (cholesteryl ester transfer protein)
- LPL (lipoprotein lipase)
- APOB (apolipoprotein B)
- LIPA (lipase A, lysosomal acid type)
- DGAT1 (diacylglycerol O-acyltransferase 1)
- MOGAT2 (monoacylglycerol O-acyltransferase 2)
- CD36 (CD36 molecule (CD36 blood group))
- APOA5 (apolipoprotein A5)
- CPT1B (carnitine palmitoyltransferase 1B)
- MOGAT3 (monoacylglycerol O-acyltransferase 3)
- CES1 (carboxylesterase 1)
- PNPLA4 (patatin like domain 4, phospholipase and triacylglycerol lipase)
- PLB1 (phospholipase B1)
- APOC3 (apolipoprotein C3)
- SLC27A1 (solute carrier family 27 member 1)
- LIPF (lipase F, gastric type)
- PNLIPRP1 (pancreatic lipase related protein 1)
- DGAT2 (diacylglycerol O-acyltransferase 2)
- LIPE (lipase E, hormone sensitive type)
- MTTP (microsomal triglyceride transfer protein)
- LIPC (lipase C, hepatic type)
- PNLIPRP2 (pancreatic lipase related protein 2 (gene/pseudogene))
- APOA1 (apolipoprotein A1)
- P4HB (prolyl 4-hydroxylase subunit beta)

Set: TG(16:0/20:3n6/22:2(13Z,16Z))
Link: http://www.hmdb.ca/metabolites/HMDB44351
